glycine encephalopathy 1
Danio rerio, Alliance of Genome Resources disease annotations

A glycine encephalopathy that has material basis in homozygous or compound heterozygous mutation in the GLDC gene, a member of the mitochondrial glycine cleavage system that encodes the P protein, on chromosome 9p24.

Identifier: DOID:0070616
Synonyms: GCE1
Parent terms: is a glycine encephalopathy
Evidence codes: IEA electronic annotation

Associated genes (1):
- gldc (glycine decarboxylase): implicated via orthology, IEA based on GLDC (Hsa)
